# pgf

Organism: Homo sapiens
Source: Harmonizome dataset GeneRIF Biological Term Annotations
Set type: biological term
Association: gene-biological term associations from literature-supported statements describing functions of genes
Measurement: association by literature curation

placental growth factor. This gene encodes a growth factor found in placenta which is homologous to vascular endothelial growth factor. Alternatively spliced transcripts encoding different isoforms have been found for this gene.[provided by RefSeq, Jun 2011] (NCBI Entrez Gene Database, 5228)

Genes (15):
- PIGF (phosphatidylinositol glycan anchor biosynthesis class F)
- VEGFA (vascular endothelial growth factor A)
- MMP2 (matrix metallopeptidase 2)
- FAS (Fas cell surface death receptor)
- PGF (placental growth factor)
- FGF2 (fibroblast growth factor 2)
- FASLG (Fas ligand)
- GCM1 (GCM transcription factor 1)
- TNNI2 (troponin I2, fast skeletal type)
- VEGFB (vascular endothelial growth factor B)
- MMP7 (matrix metallopeptidase 7)
- FLT1 (fms related receptor tyrosine kinase 1)
- BAG1 (BAG cochaperone 1)
- AKR1B1 (aldo-keto reductase family 1 member B)
- HGF (hepatocyte growth factor)
